microRNA set: replication fork reversal (GO:0071932)
Species: Homo sapiens
Database: miEAA, GO Annotations indirect mature

microRNAs (185):
hsa-let-7a-5p, hsa-let-7b-5p, hsa-let-7c-5p, hsa-let-7d-5p, hsa-let-7e-5p, hsa-let-7f-5p, hsa-let-7g-5p, hsa-let-7i-5p, hsa-miR-1199-3p, hsa-miR-1207-5p, hsa-miR-1225-3p, hsa-miR-1225-5p, hsa-miR-1229-5p, hsa-miR-1245b-5p, hsa-miR-1249-5p, hsa-miR-1253, hsa-miR-125b-5p, hsa-miR-128-1-5p, hsa-miR-128-2-5p, hsa-miR-128-3p, hsa-miR-129-1-3p, hsa-miR-129-2-3p, hsa-miR-1296-3p, hsa-miR-1301-3p, hsa-miR-1303,
hsa-miR-130a-3p, hsa-miR-130b-3p, hsa-miR-149-3p, hsa-miR-149-5p, hsa-miR-15a-5p, hsa-miR-15b-5p, hsa-miR-16-5p, hsa-miR-181a-5p, hsa-miR-181b-5p, hsa-miR-181c-5p, hsa-miR-181d-5p, hsa-miR-1827, hsa-miR-184, hsa-miR-18a-3p, hsa-miR-18b-3p, hsa-miR-1909-3p, hsa-miR-193b-3p, hsa-miR-193b-5p, hsa-miR-194-3p, hsa-miR-195-5p, hsa-miR-202-3p, hsa-miR-21-5p, hsa-miR-216b-5p, hsa-miR-221-5p, hsa-miR-223-3p,
hsa-miR-24-3p, hsa-miR-27a-3p, hsa-miR-27b-3p, hsa-miR-301a-3p, hsa-miR-301b-3p, hsa-miR-302a-3p, hsa-miR-302b-3p, hsa-miR-302c-3p, hsa-miR-302d-3p, hsa-miR-302e, hsa-miR-30b-5p, hsa-miR-31-5p, hsa-miR-3123, hsa-miR-3128, hsa-miR-3131, hsa-miR-3142, hsa-miR-3157-3p, hsa-miR-3170, hsa-miR-3178, hsa-miR-3189-3p, hsa-miR-335-5p, hsa-miR-339-5p, hsa-miR-3529-5p, hsa-miR-3613-3p, hsa-miR-365a-5p,
hsa-miR-365b-5p, hsa-miR-3666, hsa-miR-3688-3p, hsa-miR-372-3p, hsa-miR-373-3p, hsa-miR-375-3p, hsa-miR-379-5p, hsa-miR-3925-5p, hsa-miR-3929, hsa-miR-424-5p, hsa-miR-4283, hsa-miR-4284, hsa-miR-4295, hsa-miR-4297, hsa-miR-4436a, hsa-miR-4451, hsa-miR-4458, hsa-miR-4475, hsa-miR-4478, hsa-miR-4486, hsa-miR-4500, hsa-miR-451b, hsa-miR-4536-5p, hsa-miR-454-3p, hsa-miR-4649-5p,
hsa-miR-4650-3p, hsa-miR-4662a-5p, hsa-miR-4670-3p, hsa-miR-4676-5p, hsa-miR-4684-5p, hsa-miR-4687-5p, hsa-miR-4696, hsa-miR-4700-3p, hsa-miR-4728-5p, hsa-miR-4763-3p, hsa-miR-4775, hsa-miR-4793-3p, hsa-miR-4799-5p, hsa-miR-484, hsa-miR-485-5p, hsa-miR-497-5p, hsa-miR-5000-3p, hsa-miR-508-5p, hsa-miR-5093, hsa-miR-519a-3p, hsa-miR-519b-3p, hsa-miR-519c-3p, hsa-miR-520a-3p, hsa-miR-520b-3p, hsa-miR-520c-3p,
hsa-miR-520d-3p, hsa-miR-520e-3p, hsa-miR-542-5p, hsa-miR-548an, hsa-miR-548c-3p, hsa-miR-555, hsa-miR-5581-5p, hsa-miR-575, hsa-miR-577, hsa-miR-580-3p, hsa-miR-6077, hsa-miR-6079, hsa-miR-611, hsa-miR-615-3p, hsa-miR-619-3p, hsa-miR-6499-5p, hsa-miR-6512-3p, hsa-miR-661, hsa-miR-665, hsa-miR-6720-5p, hsa-miR-6721-5p, hsa-miR-6722-3p, hsa-miR-6729-5p, hsa-miR-6734-3p, hsa-miR-6742-5p,
hsa-miR-6757-5p, hsa-miR-6770-5p, hsa-miR-6777-5p, hsa-miR-6779-3p, hsa-miR-6785-5p, hsa-miR-6797-5p, hsa-miR-6808-5p, hsa-miR-6809-5p, hsa-miR-6838-5p, hsa-miR-6849-3p, hsa-miR-6855-5p, hsa-miR-6858-3p, hsa-miR-6877-5p, hsa-miR-6883-5p, hsa-miR-6884-5p, hsa-miR-6888-5p, hsa-miR-6889-5p, hsa-miR-6890-5p, hsa-miR-6893-5p, hsa-miR-7-5p, hsa-miR-708-5p, hsa-miR-7112-5p, hsa-miR-7160-5p, hsa-miR-7162-3p, hsa-miR-766-3p,
hsa-miR-7703, hsa-miR-7851-3p, hsa-miR-7977, hsa-miR-8073, hsa-miR-874-3p, hsa-miR-92a-3p, hsa-miR-93-3p, hsa-miR-939-3p, hsa-miR-940, hsa-miR-98-5p
